# PMC3135641__F1

Organism: Homo sapiens
Source: Harmonizome dataset PFOCR Pathway Figure Associations 2024
Set type: pathway
Association: protein-pathway associations extracted from figures in published literature
Measurement: association by literature curation

Metabolic target genes of p53 (Pathway Figure Optical Character Recognition, )

Genes (8):
- SCO2 (synthesis of cytochrome C oxidase 2)
- SESN1 (sestrin 1)
- CAT (catalase)
- GPX1 (glutathione peroxidase 1)
- TIGAR (TP53 induced glycolysis regulatory phosphatase)
- GLS2 (glutaminase 2)
- SESN2 (sestrin 2)
- GAMT (guanidinoacetate N-methyltransferase)

Study: PMC3135641
Link: https://pfocr.wikipathways.org/figures/PMC3135641__F1.html
